aminomethyltransferase activity
Bos taurus, Gene Ontology annotations

Catalysis of the reaction: N(6)-[(R)-S(8)-aminomethyldihydrolipoyl]-L-lysyl-[protein] + (6S)-5,6,7,8-tetrahydrofolate = N(6)-[(R)-dihydrolipoyl]-L-lysyl-[protein] + (6R)-5,10-methylene-5,6,7,8-tetrahydrofolate + NH4+.

Identifier: GO:0004047
Parent terms: is a hydroxymethyl-, formyl- and related transferase activity
Aspect: molecular function
Evidence codes: IBA biological aspect of ancestor; IEA electronic annotation; ISS sequence or structural similarity

Genes annotated directly (1):
- AMT (aminomethyltransferase): enables, IEA; ISS; IBA
